Schindler disease type 1
Danio rerio, Alliance of Genome Resources disease annotations

A Schindler disease characterized by infantile onset of neuroaxonal dystrophy that has material basis in homozygous or compound heterozygous mutation in the NAGA gene on chromosome 22q13.2.

Identifier: DOID:0112318
Synonyms: Alpha-Galactosidase B Deficiency; Alpha-Galnac Deficiency, Schindler Type; Alpha-N-acetylgalactosaminidase deficiency, type 1; Alpha-N-Acetylgalactosaminidase Deficiency, Type I; Angiokeratoma Corporis Diffusum-Glycopeptiduria; Galb Deficiency
Parent terms: is a Schindler disease; is a neuroaxonal dystrophy
Evidence codes: IEA electronic annotation

Associated genes (1):
- naga (N-acetylgalactosaminidase, alpha): implicated via orthology, IEA based on NAGA (Hsa)
